Organism: Homo sapiens
Source: DSigDB
Evidence: kinase inhibitor profiling, GSK panel

Targets (8):
- NTRK2 (neurotrophic receptor tyrosine kinase 2): 11.53% of control activity at 1uM
- RET (ret proto-oncogene): 13.94% of control activity at 1uM; 11.47% of control activity at 1uM
- MUSK (muscle associated receptor tyrosine kinase): 2.43% of control activity at 1uM
- NTRK3 (neurotrophic receptor tyrosine kinase 3): 14.65% of control activity at 1uM
- PDGFRA (platelet derived growth factor receptor alpha): 9.66% of control activity at 1uM; 3.48% of control activity at 1uM
- KIT (KIT proto-oncogene, receptor tyrosine kinase): 14.27% of control activity at 0.1uM; 2.27% of control activity at 1uM; 0.24% of control activity at 1uM; 3.98% of control activity at 1uM
- NTRK1 (neurotrophic receptor tyrosine kinase 1): 2.95% of control activity at 1uM
- FLT3 (fms related receptor tyrosine kinase 3): 10.46% of control activity at 1uM

Compound: GW770249X
